Organism: Homo sapiens
Source: Harmonizome dataset Pathway Commons Protein-Protein Interactions
Set type: interacting protein
Association: protein-protein associations from low-throughput or high-throughput protein-protein interaction data
Measurement: association by data aggregation

Genes (7):
- BAG3 (BAG cochaperone 3)
- LIMK1 (LIM domain kinase 1)
- NRF1 (nuclear respiratory factor 1)
- CFL1 (cofilin 1)
- YWHAZ (tyrosine 3-monooxygenase/tryptophan 5-monooxygenase activation protein zeta)
- ELAVL1 (ELAV like RNA binding protein 1)
- ACTB (actin beta)

Gene list: SSH2
slingshot protein phosphatase 2. This gene encodes a protein tyrosine phosphatase that plays a key role in the regulation of actin filaments. The encoded protein dephosphorylates and activates cofilin, which promotes actin filament depolymerization. Alternative splicing results in multiple transcript variants. [provided by RefSeq, Aug 2013] (NCBI Entrez Gene Database, 85464)
Link: http://www.ncbi.nlm.nih.gov/gene/85464
